GO0009187 cyclic nucleotide metabolic process
Homo sapiens, miEAA, miRWalk GO mature

microRNAs (4):
hsa-miR-335-5p, hsa-miR-183-5p, hsa-let-7a-5p, hsa-let-7f-5p
